Term: peripheral nervous system neoplasm
Species: Homo sapiens
Database: DISEASES (Jensen lab), knowledge channel; confidence from 1 to 5
Description: A nervous system cancer that is located in the peripheral nervous system.
Identifier: DOID:1192
Synonyms: neoplasm of peripheral nerve; peripheral nerve neoplasm; peripheral nerve neoplasms; Peripheral Nerve Neoplasms, Benign; Peripheral Nerve Neoplasms, Malignant; Peripheral Nerve Neoplastic Infiltration
Parent terms: is a nervous system cancer; is a peripheral nervous system disease; is a Nervous System Neoplasms
Child terms with annotated genes: autonomic nervous system neoplasm (7); peripheral nerve sheath neoplasm (4); Nerve Sheath Neoplasms (4)

Genes annotated directly: confidence 5, MedlinePlus (7):
- ERBB2 (erb-b2 receptor tyrosine kinase 2)
- LMO1 (LIM domain only 1)
- PHOX2B (paired like homeobox 2B)
- MYCN (MYCN proto-oncogene, bHLH transcription factor)
- KIF1B (kinesin family member 1B)
- BARD1 (BRCA1 associated RING domain 1)
- ALK (ALK receptor tyrosine kinase)

Further genes annotated to more specific terms (4):
NF1, LZTR1, NF2, SMARCB1
